Organism: Danio rerio
Source: Alliance of Genome Resources disease annotations
Evidence codes: IEA electronic annotation

Associated genes (1):
- cacna1c (calcium voltage-gated channel subunit alpha1 C): implicated via orthology, IEA based on CACNA1C (Hsa)

Disease: Brugada syndrome 3
A Brugada syndrome that has material basis in heterozygous mutation in the gene encoding the alpha-1C subunit of the L-type voltage-dependent calcium channel (CACNA1C) on chromosome 12p13.
Identifier: DOID:0110220
Synonyms: BRGDA3
Parent terms: is a Brugada syndrome
